Smc5-Smc6 complex
Danio rerio, Gene Ontology annotations

A conserved complex that contains a heterodimer of SMC proteins (Smc5p and Smc6p, or homologs thereof) and several other proteins, and is involved in DNA repair and maintaining cell cycle arrest following DNA damage. In S. cerevisiae, this is an octameric complex called Mms21-Smc5-Smc6 complex, with at least five of its subunits conserved in fission yeast and humans.

Identifier: GO:0030915
Parent terms: is a SUMO ligase complex; part of condensed chromosome
Aspect: cellular component
Evidence codes: IBA biological aspect of ancestor; IEA electronic annotation; ISS sequence or structural similarity

Genes annotated directly (3):
- smc5 (structural maintenance of chromosomes 5): part of, IBA
- nsmce1 (NSE1 component of SMC5/6 complex): part of, IEA; ISS; IBA
- si:dkey-119f1.1 (si:dkey-119f1.1): part of, IBA
